GO term: UBR1-RAD6 ubiquitin ligase complex
Species: Saccharomyces cerevisiae S288C
Database: Gene Ontology annotations
Description: A ubiquitin ligase complex consisting of UBR1 and RAD6 components. It polyubiquitinates proteins containing non-acetylated N-terminal residues causing their subsequent degradation by the proteasome as part of the Ac/N-End Rule pathway. It recognizes non-acetylated N-terminal methionine if it is followed by a hydrophobic residue. Additionally, it acts in an N-end rule independent manner as a component of a novel quality control pathway for proteins synthesized on cytosolic ribosomes.
Identifier: GO:1990303
Synonyms: UBR1-RAD6 complex
Parent terms: is a intracellular protein-containing complex; is a transferase complex
Aspect: cellular component
Evidence codes: IDA direct assay; IMP mutant phenotype; IPI physical interaction

Genes annotated directly (2):
- RAD6 (E2 ubiquitin-conjugating protein RAD6): part of, IPI with UBR1 PMID:1651502; IPI PMID:19164530; IDA PMID:34789879; IMP PMID:8505328; 1 more
- UBR1 (E3 ubiquitin-protein ligase UBR1): part of, IPI with RAD6 PMID:1651502; IPI PMID:19164530; IDA PMID:34789879; IPI with RAD6 PMID:8505328
